Organism: Homo sapiens
Source: Harmonizome dataset COSMIC Cell Line Gene CNV Profiles
Set type: cell line
Association: gene-cell line associations by copy number variation of gene across cell lines
Measurement: copy number variation by microarray

High copy number (19):
- UTP6 (UTP6 small subunit processome component)
- COPRS (coordinator of PRMT5 and differentiation stimulator)
- AGXT2 (alanine--glyoxylate aminotransferase 2)
- RAI14 (retinoic acid induced 14)
- TTC23L (tetratricopeptide repeat domain 23 like)
- DNAJC21 (DnaJ heat shock protein family (Hsp40) member C21)
- RAD1 (RAD1 checkpoint DNA exonuclease)
- PRLR (prolactin receptor)
- BRIX1 (biogenesis of ribosomes BRX1)
- RAB11FIP4 (RAB11 family interacting protein 4)
- MIR365B (microRNA 365b)
- MIR193A (microRNA 193a)
- MIR4725 (microRNA 4725)
- MIR4724 (microRNA 4724)
- ZNF626 (zinc finger protein 626)
- ZNF66 (zinc finger protein 66)
- ZNF675 (zinc finger protein 675)
- ZNF681 (zinc finger protein 681)
- RPSA2 (ribosomal protein SA 2)

Low copy number (14):
- PARD6G-AS1 (PARD6G antisense RNA 1)
- PARD6G (par-6 family cell polarity regulator gamma)
- ADNP2 (ADNP homeobox 2)
- CBLN2 (cerebellin 2 precursor)
- CYP2A6 (cytochrome P450 family 2 subfamily A member 6)
- FAM86DP (family with sequence similarity 86 member D, pseudogene)
- OR52N5 (olfactory receptor family 52 subfamily N member 5)
- CFHR1 (complement factor H related 1)
- CFHR3 (complement factor H related 3)
- PSG4 (pregnancy specific beta-1-glycoprotein 4)
- ELAVL2 (ELAV like RNA binding protein 2)
- LOC284344 (uncharacterized LOC284344)
- OR52N1 (olfactory receptor family 52 subfamily N member 1)
- IFNE (interferon epsilon)

Gene set: NCI-H1651
disease: adenocarcinoma; non-small cell lung cancer (Cell Line Ontology, CLO_0008008)
